Gene set: runx
Species: Homo sapiens
Database: Harmonizome dataset GeneRIF Biological Term Annotations
Set type: biological term
Association: gene-biological term associations from literature-supported statements describing functions of genes
Measurement: association by literature curation

Genes (20):
ADAMTS5, AR, CBFB, CDH1, CDKN1A, HNF1A, ITCH, LEF1, MYC, PIM1, RUNX1, RUNX1T1, RUNX2, RUNX3, SNAI1, SPDEF, TP53, TP73, YAP1, ZBTB7B
